# PMC1236698__F2

Organism: Homo sapiens
Source: Harmonizome dataset PFOCR Pathway Figure Associations 2023
Set type: pathway

Molecular mechanisms of autophagy (Pathway Figure Optical Character Recognition, )

Genes (8):
ATG10, ATG3, ATG5, ATG12, ATG14, ATG7, ATG13, PI3

Study: PMC1236698
Link: https://pfocr.wikipathways.org/figures/PMC1236698__F2.html
